Disease: Noonan syndrome 12
Species: Mus musculus
Database: Alliance of Genome Resources disease annotations
Description: A Noonan syndrome characterized by macrocephaly, facial anomalies including hypertelorism, downslanting palpebral fissures, and low-set ears, and other Noonan syndrome features that has material basis in heterozygous mutation in the RRAS2 gene on chromosome 11p15.2.
Identifier: DOID:0112170
Synonyms: NS12; RRAS2-RELATED CONDITION
Parent terms: is a autosomal dominant disease; is a Noonan syndrome
Evidence codes: IEA electronic annotation

Associated genes (1):
- Rras2 (RAS oncogene related 2): implicated via orthology, IEA based on RRAS2 (Hsa)
